Organism: Danio rerio
Source: ZFIN single-gene phenotypes, by affected structure or process
Aspect: zebrafish anatomy

Genes whose perturbation gives this phenotype (1):
- hnf1ba (HNF1 homeobox Ba): (anterior region decreased distribution) hnf1ba<hi548Tg/hi548Tg> ZDB-PUB-011214-8

Phenotype: intestinal rod
Multicellular structure composed of endodermal cells that forms a continuous rod along the anterior-posterior axis of the embryo in contact with the YSL.  This rod will give rise to the endodermal components of the alimentary canal and its connected organs: liver, gall bladder pancreas and swim bladder. Does not have part pharyngeal endoderm.
Identifier: ZFA:0005737
Parent terms: is a anatomical entity; is a multi-tissue structure
